Organism: Rattus norvegicus
Source: miEAA, miRBase Pubmed precursor

microRNAs (399):
rno-mir-219a-2, rno-mir-31a, rno-mir-99b, rno-mir-29c-2, rno-mir-124-1, rno-mir-106b, rno-mir-3553, rno-mir-877, rno-mir-154, rno-mir-343, rno-mir-23b, rno-mir-434-1, rno-mir-3584-1, rno-mir-652, rno-mir-471, rno-mir-425, rno-mir-26a, rno-mir-210, rno-mir-99a, rno-mir-29b-2, rno-mir-3065, rno-mir-3085, rno-mir-30e, rno-mir-137, rno-mir-3592,
rno-mir-3548, rno-mir-207, rno-mir-30c-1, rno-mir-133b, rno-mir-325, rno-mir-3541, rno-mir-296, rno-mir-142, rno-mir-3585, rno-mir-880, rno-mir-450a, rno-mir-33, rno-mir-708, rno-mir-3578, rno-mir-465, rno-mir-421, rno-mir-196a, rno-mir-92a-1, rno-mir-214, rno-let-7c-2, rno-mir-3596a, rno-mir-665, rno-mir-3562, rno-mir-215, rno-mir-496,
rno-mir-9b-2, rno-mir-101a, rno-mir-434-2, rno-mir-344a-1, rno-mir-222, rno-mir-301a, rno-mir-150, rno-mir-196c, rno-mir-136, rno-mir-100, rno-mir-500, rno-mir-298, rno-mir-3570, rno-mir-3556a, rno-mir-34b, rno-mir-186, rno-mir-127, rno-mir-203b, rno-mir-497, rno-mir-200c, rno-mir-363, rno-mir-410, rno-mir-203a, rno-mir-384, rno-mir-293,
rno-mir-741, rno-let-7d, rno-mir-20b, rno-mir-380, rno-mir-181a-2, rno-mir-29c-1, rno-mir-544, rno-mir-17-2, rno-mir-221, rno-mir-183, rno-mir-338, rno-mir-200b, rno-mir-743a, rno-mir-126a, rno-mir-9a-2, rno-mir-34a, rno-mir-184, rno-mir-20a, rno-mir-125a, rno-mir-219a-1, rno-mir-124-2, rno-mir-451, rno-mir-141, rno-mir-26b, rno-mir-193a,
rno-mir-664-2, rno-mir-7a-1, rno-mir-122, rno-mir-146b, rno-mir-3569, rno-mir-1, rno-mir-369, rno-mir-148b, rno-mir-802, rno-mir-3584-2, rno-mir-301b, rno-mir-743b, rno-mir-181b-2, rno-mir-664-1, rno-mir-133a, rno-mir-128-1, rno-mir-151, rno-mir-107, rno-mir-871, rno-mir-542-3, rno-mir-324, rno-mir-218b, rno-mir-339, rno-mir-181a-1, rno-mir-346,
rno-mir-208b, rno-mir-330, rno-mir-219b, rno-mir-3556b-1, rno-let-7i, rno-mir-27b, rno-mir-9a-1, rno-mir-328a, rno-mir-124-3, rno-mir-19b-1, rno-mir-3542-2, rno-mir-3568, rno-mir-3573, rno-mir-409a, rno-let-7f-1, rno-mir-21, rno-mir-191a, rno-mir-3556b-2, rno-mir-350-2, rno-mir-412, rno-mir-30b, rno-mir-92b, rno-mir-431, rno-mir-598-2, rno-mir-494,
rno-mir-152, rno-mir-187, rno-mir-125b-1, rno-mir-211, rno-mir-34c, rno-mir-130a, rno-mir-201, rno-mir-3560, rno-mir-3590, rno-mir-3546, rno-mir-224, rno-mir-344b-2, rno-mir-344b-3, rno-mir-455, rno-mir-878, rno-mir-28, rno-mir-672, rno-mir-466b-3, rno-mir-341, rno-mir-218a-1, rno-mir-17-1, rno-mir-146a, rno-mir-3571, rno-mir-532, rno-mir-24-1,
rno-mir-134, rno-mir-702, rno-mir-598-1, rno-mir-3577, rno-mir-2985, rno-mir-411, rno-mir-196b-2, rno-mir-217, rno-mir-195, rno-mir-19a, rno-mir-495, rno-mir-10a, rno-mir-3074, rno-mir-128-2, rno-mir-3586, rno-mir-290, rno-mir-382, rno-mir-196b-1, rno-mir-218a-2, rno-mir-3589, rno-mir-488, rno-mir-326, rno-mir-30c-2, rno-mir-153, rno-mir-758,
rno-mir-199a, rno-mir-135a, rno-mir-31b, rno-mir-344a-2, rno-mir-376b, rno-mir-132, rno-mir-1949, rno-mir-192, rno-mir-30a, rno-mir-449a, rno-mir-129-1, rno-mir-3544, rno-mir-449c, rno-mir-182, rno-mir-135b, rno-mir-490, rno-mir-485, rno-mir-125b-2, rno-mir-376c, rno-mir-191b, rno-mir-29b-1, rno-mir-873, rno-mir-3588, rno-mir-10b, rno-mir-539,
rno-mir-336, rno-mir-3543-1, rno-mir-362, rno-mir-3583, rno-mir-466b-4, rno-mir-291b, rno-mir-22, rno-mir-541, rno-mir-205, rno-mir-7a-2, rno-mir-300, rno-mir-320, rno-mir-93, rno-mir-299b, rno-mir-27a, rno-mir-329, rno-mir-3587, rno-mir-3593, rno-mir-3575, rno-mir-501, rno-mir-1224, rno-mir-540, rno-mir-181d, rno-mir-383, rno-mir-204,
rno-mir-483, rno-mir-675, rno-mir-351-1, rno-mir-342, rno-mir-103-2, rno-mir-881, rno-mir-1912, rno-mir-140, rno-mir-130b, rno-mir-25, rno-mir-3580, rno-mir-98, rno-mir-323, rno-mir-3542-1, rno-mir-299a, rno-mir-101b, rno-mir-206, rno-mir-493, rno-mir-484, rno-mir-582, rno-mir-377, rno-mir-1193, rno-mir-322-2, rno-mir-542-1, rno-mir-742,
rno-mir-92a-2, rno-mir-3564, rno-mir-30d, rno-mir-190a-2, rno-mir-463, rno-mir-409b, rno-mir-764, rno-mir-433, rno-mir-24-2, rno-mir-423, rno-mir-9b-1, rno-mir-96, rno-mir-3557, rno-mir-345, rno-mir-322-1, rno-mir-503-2, rno-mir-16, rno-mir-133c, rno-mir-29a, rno-mir-3120, rno-mir-375, rno-mir-351-2, rno-mir-190a-1, rno-mir-466c, rno-mir-3549,
rno-mir-188, rno-let-7a-1, rno-mir-145, rno-mir-181c, rno-mir-653, rno-mir-143, rno-mir-212, rno-mir-350-1, rno-mir-376a, rno-mir-126b, rno-mir-1188, rno-mir-200a, rno-mir-3552, rno-mir-18a, rno-mir-466b-1, rno-mir-505, rno-mir-190b, rno-mir-139, rno-mir-667, rno-mir-489, rno-mir-466d, rno-mir-3596c, rno-mir-29b-3, rno-let-7b, rno-mir-3543-2,
rno-mir-378a, rno-mir-185, rno-mir-295-1, rno-mir-3576, rno-mir-879, rno-mir-3579, rno-mir-874, rno-mir-511, rno-mir-223, rno-mir-872, rno-mir-23a, rno-mir-216a, rno-mir-547, rno-mir-295-2, rno-mir-331, rno-mir-365, rno-mir-194-2, rno-let-7a-2, rno-mir-379, rno-mir-129-2, rno-mir-503-1, rno-mir-292, rno-mir-3559, rno-mir-344b-1, rno-let-7e,
rno-mir-448, rno-mir-381, rno-mir-3561, rno-mir-466b-2, rno-mir-3595, rno-mir-3594, rno-mir-3566, rno-mir-194-1, rno-mir-370, rno-let-7f-2, rno-mir-144, rno-mir-202, rno-mir-9b-3, rno-mir-138-2, rno-mir-3572, rno-mir-3596d, rno-mir-103-1, rno-mir-337, rno-mir-760, rno-mir-3596b, rno-mir-1249, rno-mir-666, rno-mir-15b, rno-mir-19b-2, rno-mir-3558,
rno-mir-3574, rno-mir-3551, rno-mir-216b, rno-mir-9a-3, rno-mir-487b, rno-let-7c-1, rno-mir-542-2, rno-mir-770, rno-mir-138-1, rno-mir-499, rno-mir-673, rno-mir-361, rno-mir-674, rno-mir-883, rno-mir-3547, rno-mir-374, rno-mir-543, rno-mir-3550, rno-mir-181b-1, rno-mir-208a, rno-mir-122b, rno-mir-328b, rno-mir-551b, rno-mir-32

microRNA set: 20403161
